Organism: Rattus norvegicus
Source: miEAA, GO Annotations indirect mature

microRNAs (1):
- rno-miR-30e-5p

microRNA set: positive regulation of heart rate by epinephrine-norepinephrine (GO:0001996)
